Compounds and their targets, Probes & Drugs
Organism: Homo sapiens

DIM: AHR (biochemical pActivity 6.67; cellular pActivity 6.67)
IK-175: AHR (biochemical pActivity 7.04)
PD197807: AHR (biochemical pActivity 7.1)
PD197709: AHR (biochemical pActivity 7.13)
PD197708: AHR (biochemical pActivity 7.33)
PD192603: AHR (biochemical pActivity 7.39)
CH 223191: AHR (biochemical pActivity 7.52; cellular pActivity 5.61); AHR2 (cellular pActivity 7.01)
GW 610: AHR (biochemical pActivity 7.6)
trans-trismethoxy Resveratrol: AHR (biochemical pActivity 7.62); ESR1 (biochemical pActivity 6.73)
KYN-101: AHR (biochemical pActivity 7.64)
PD197704: AHR (biochemical pActivity 7.82)
GNF351: AHR (biochemical pActivity 8.07; cellular pActivity 7.3)
PD117705: AHR (biochemical pActivity 8.59)
CAY10464: AHR (biochemical pActivity 8.85)
PDM 2: AHR (biochemical pActivity 8.92)
PY109: AHR (biochemical pActivity 8.92; cellular pActivity 8.7)
AHR antagonist 2: AHR (biochemical pActivity 9.05)
CAY10465: AHR (biochemical pActivity 9.7)
PD214352: AHR (cellular pActivity 4.43)
Oxindole derivative: AHR (cellular pActivity 4.47)
PD243183: AHR (cellular pActivity 4.56)
OXINDOLE: AHR (cellular pActivity 4.69)
PD078854: AHR (cellular pActivity 5.16)
StemRegenin 1: AHR (cellular pActivity 6.9)
SEW84: AHSA1 (biochemical pActivity 6.52)
BC-DXI-843: AIMP2 (biochemical pActivity 5.51; cellular pActivity 6.04)
PD216319: AIMP2 (cellular pActivity 4.98)
PD216327: AIMP2 (cellular pActivity 5.32)
PD216329: AIMP2 (cellular pActivity 5.36)
PD216325: AIMP2 (cellular pActivity 5.4)
PD216315: AIMP2 (cellular pActivity 5.43)
PD216311: AIMP2 (cellular pActivity 5.45)
PD216317: AIMP2 (cellular pActivity 5.45)
PD216313: AIMP2 (cellular pActivity 5.48)
PD216321: AIMP2 (cellular pActivity 5.56)
PD216323: AIMP2 (cellular pActivity 5.63)
N6-(p-Methoxybenzyl)adenosine: AK (biochemical pActivity 5.13)
Bis(Adenosine)-5'-Pentaphosphate: AK3 (biochemical pActivity 6.52); AK2 (biochemical pActivity 6.54); P2RY1 (cellular pActivity 6.12)
LIDORESTAT: AKR1A1 (biochemical pActivity 4.57); AKR1B1 (inhibitor; biochemical pActivity 8.3)
ZENARESTAT: AKR1A1 (biochemical pActivity 5.0); AKR1B1 (inhibitor; biochemical pActivity 5.0)
